Organism: Rattus norvegicus
Source: Gene Ontology annotations
Aspect: biological process
Evidence codes: IEA electronic annotation; ISO sequence orthology

Genes annotated directly (1):
- Ube4b (ubiquitination factor E4B): involved in, IEA; ISO

GO term: granzyme-mediated apoptotic signaling pathway
The series of molecular signals induced by granzymes which triggers the apoptotic death of a cell. The pathway starts with reception of a granzyme signal, and ends when the execution phase of apoptosis is triggered. Granzymes are serine proteases that are secreted by cytotoxic T cells and natural killer cells to induce apoptosis in target cells.
Identifier: GO:0008626
Parent terms: is a apoptotic signaling pathway; is a granzyme-mediated programmed cell death signaling pathway
